Organism: Danio rerio
Source: Alliance of Genome Resources disease annotations
Evidence codes: IEA electronic annotation

Associated genes (10):
- htra1a (HtrA serine peptidase 1a): marker via orthology, IEA based on HTRA1 (Hsa)
- akt1 (AKT serine/threonine kinase 1): implicated via orthology, IEA based on AKT1 (Hsa)
- acod1 (aconitate decarboxylase 1): marker via orthology, IEA based on ACOD1 (Hsa)
- jak2b (Janus kinase 2b): implicated via orthology, IEA based on JAK2 (Hsa)
- htra1b (HtrA serine peptidase 1b): marker via orthology, IEA based on HTRA1 (Hsa)
- grb7 (growth factor receptor bound protein 7): marker via orthology, IEA based on GRB7 (Hsa)
- slc7a5 (solute carrier family 7 member 5): marker via orthology, IEA based on SLC7A5 (Hsa)
- irg1l (immunoresponsive gene 1, like): marker via orthology, IEA based on ACOD1 (Hsa)
- jak2a (Janus kinase 2a): implicated via orthology, IEA based on JAK2 (Hsa)
- stat3 (signal transducer and activator of transcription 3 (acute-phase response factor)): implicated via orthology, IEA based on STAT3 (Hsa)

Further genes annotated to more specific terms (182):
abl1 arid1aa arid1ab atm axin1 azin1a azin1b bcl2a bcl2b becn1 birc2 bmi1a bmi1b bmp6 brca2 ca12 calr calr3a casp8 cbx8a cbx8b cdc5l cdkn2 chrna5 chrna7a
chrnb4 chrnb5a clptm1l col14a1a col14a1b ctsba ctsbb cxcl8a cxcl8b.1 cxcl8b.3 cxcr4a cxcr4b cyp19a1a cyp19a1b cyp1a cyp1b1 cyp24a1 cyp26a1 cyt1 cyt1l dab2ipa dab2ipb dcc dnmt3ba dnmt3bb.1
dnmt3bb.2 dnmt3bb.3 dpp4 dre-mir-21-1 dre-mir-21-2 efnb2a efnb2b egfra egfrb ehmt1a ehmt1b ehmt2 emx2 epb41l3a epb41l3b ephb4a ephb4b erbb4a erbb4b ercc1 ezh2 fanca fap fas fat1a
fat1b fes fgfr4 foxa1 foxp1a foxp1b fubp1 ghrl gpx3 gpx7 gstm.1 gstm.2 gstp1.1 gstp1.2 gstt1a gstt1b hoxb7a idh2 junba junbb kat2b kdm4c kdm5ba kdm5bb kdm6a
kdm6al kdr kmt2ca kmt2cb kmt2d krt15 krt17 krt5 krt8 krt91 krt92 krt96 krt97 lzts1 map3k1 mbd4 mgmt mhc1uba mhc1uma mhc1zba mhc1zca mhc1zda mhc1zea mhc1zfa mhc1zja
mlh1 mmp14a mmp14b mmp2 mmp30 mmp9 msh2 pagr1 pbx3a pbx3b psmb9a psmb9b ptch1 ptger2a ptger4a ptges ptgs1 ptgs2a ptgs2b ptprt rictora rictorb rnf6 runx1 runx2a
runx2b runx3 setd5 si:ch73-383l1.1 slc16a10 slc1a5 slc67a1 socs1a socs1b sod2 spen sult1st4 tap1 tap2a tap2c tap2t tert tet2 tet3 tgfbr2a tgfbr2b tnfaip3 tnfrsfa tp53 vdra
vdrb wrap53 wwox xpo1a xpo1b xrcc1 zgc:158846

Disease: esophageal carcinoma
A esophageal cancer that has material basis in abnormally proliferating cells derives from epithelial cells.
Identifier: DOID:1107
Synonyms: cancer of esophagus; cancer of oesophagus; carcinoma of esophagus; carcinoma of oesophagus; esophageal carcinoma, somatic
Parent terms: is a carcinoma; is a esophageal cancer
Child terms with annotated genes: esophagus squamous cell carcinoma (147); esophagus adenocarcinoma (47); esophagus small cell carcinoma (8)
